Gene list: BL1536 (TREX1)
Species: Homo sapiens
Database: Harmonizome dataset NURSA Protein Complexes
Set type: protein complex
Association: protein-protein complex associations by identification of protein in complex recovered using IP-MS
Measurement: protein complex by immuno-precipitation followed by mass spectrometry

Genes (189):
YWHAZ, RANBP2, HNRNPR, YY1, SRP68, DDX3Y, NUCLEOLIN, SNRPF, TFIP11, RFC3, ATAD5, WIZ, RPA2, RBM25, TUBB3, DNM2, DDX39A, ANP32A, YWHAQ, SNRNP40, PPIB, HNRNPA2B1, ELOC, SEPTIN7, MED15,
RAD50, TUBB6, ANLN, MAD1L1, FAM135A, PDCD10, RPA1, PPP1R7, YWHAG, POLR1B, DDX5, DDX21, RFC1, WDR43, PRC1, HSPB1, DCD, GTF2I, PTBP1, PHF8, TUBB, TUBA3E, HNRNPA3, SYNE2, NHP2,
MRGBP, BUD13, PCBP1, CCAR1, BLM, NONO, DDX56, HSPA8, UBTF, TCOF1, NOLC1, SMC3, RFC4, DDX52, FNBP4, SMU1, HSPA1L, WDR36, HSP90AA1, ECT2, PNO1, HSPA5, H4C16, ETS2, FUS,
DDX17, ARF4, ACTC1, CDCA5, DBT, PRPF8, HSP90AB1, HNRNPAB, HSPA1B, TUBB4B, RBM15, NAT10, KIF2C, POLR2H, TUBA1C, DKC1, SNRPN, ZBTB21, HNRNPA1, SEPTIN9, RFC2, XRCC5, H2AC14, HSPA6, FHL3,
TAF9, CCNT1, CBX8, CDC5L, KIF5C, RPRD2, MATR3, SYNE1, TJP1, MTRES1, MRE11, B3GLCT, TOP2B, ELOA, PRPF6, POLR1A, EEF1A1, EFTUD2, HCFC1, TICRR, RAVER1, ELF2, DDIT4, RPS3, NOP10,
KIF22, RUVBL1, SET, HNRNPU, RFC5, TMC2, HNRNPM, EIF4A3, PSPC1, RAN, RUVBL2, TARDBP, TRIM21, C4B, SNRPB2, FLYWCH1, LMNA, WDHD1, EIF4A1, RBM47, HNRNPF, RAD18, SFPQ, TAF10, SNRNP200,
SCYL2, PARP1, COIL, RACGAP1, YWHAB, DDX23, HEATR1, NPM1, ATAD2, TBL3, WTAP, DDB1, ABCF1, POLR1C, TUBA1B, TPX2, ATRIP, MKI67, KIF23, NUMA1, PPP1CB, HNRNPH2, WDR82, RPS27A, RBM39,
EWSR1, ACTB, TOP1, U2AF1, SNRPD1, TOP2A, HOOK3, DDX46, CPSF4, PCBP2, ATR, HNRNPK, KIFC1, POLDIP3
